Disease: isolated glycolic aciduria
Species: Rattus norvegicus
Database: Alliance of Genome Resources disease annotations
Description: A carbohydrate metabolic disorder that is characterized by markedly elevated urinary and plasma glycolate without further metabolic disease consequences and that has material basis in homozygous mutation in the HAO1 gene on chromosome 20p12.
Identifier: DOID:0081464
Parent terms: is a carbohydrate metabolic disorder
Evidence codes: IEA electronic annotation

Associated genes (1):
- Hao1 (hydroxyacid oxidase 1): implicated via orthology, IEA based on HAO1 (Hsa)
